Organism: Homo sapiens
Source: Harmonizome dataset GO Biological Process Annotations
Set type: biological process
Association: gene-biological process associations from curated gene annotations
Measurement: association by literature curation

Genes (17):
AHR BCLAF1 CAND1 CTNNB1 FOSL1 HNF1A HNF1B IRF8 JUN MITF NKX2-5 PAXIP1 SETX SRF TAF1 TWIST1 WNT10B

Gene list: positive regulation of dna-templated transcription, initiation
Any process that activates or increases the frequency, rate or extent of DNA-templated transcription initiation. (Gene Ontology, GO_2000144)
Link: http://amigo.geneontology.org/amigo/term/GO:2000144
